# placenta development

Organism: Mus musculus
Source: Gene Ontology annotations
Aspect: biological process
Evidence codes: IBA biological aspect of ancestor; IDA direct assay; IEA electronic annotation; IEP expression pattern; IGI genetic interaction; IMP mutant phenotype; ISO sequence orthology; ISS sequence or structural similarity

The process whose specific outcome is the progression of the placenta over time, from its formation to the mature structure. The placenta is an organ of metabolic interchange between fetus and mother, partly of embryonic origin and partly of maternal origin.

Genes annotated directly (58):
- Ada (adenosine deaminase): acts upstream of or within, IMP (results in development of placenta) PMID:9272950
- Adam19 (ADAM metallopeptidase domain 19): involved in, ISS
- Adgrg6 (adhesion G protein-coupled receptor G6): involved in, IDA PMID:34767447
- Alkbh1 (alkB homolog 1, histone H2A dioxygenase): acts upstream of or within, IMP (results in development of placenta) PMID:18163532
- Ascl2 (achaete-scute family bHLH transcription factor 2): acts upstream of or within, IMP PMID:21238448
- Birc2 (baculoviral IAP repeat-containing 2): acts upstream of or within, IMP PMID:15640352
- Birc6 (baculoviral IAP repeat-containing 6): involved in, IMP PMID:15485903
- Ccdc134 (coiled-coil domain containing 134): acts upstream of or within, IMP (occurs in placenta) PMID:29115376
- Ccnf (cyclin F): acts upstream of or within, IMP PMID:14993286
- Cdkn1b (cyclin dependent kinase inhibitor 1B): acts upstream of or within, IGI with Cdkn1c PMID:9784491
- Cdkn1c (cyclin dependent kinase inhibitor 1C): acts upstream of or within, IMP PMID:21729874; IGI with Cdkn1b PMID:9784491
- Cdx2 (caudal type homeobox 2): acts upstream of or within, IGI with Cdx4 (results in development of allantois) PMID:16396910; IGI with Cdx4 (results in development of chorion) PMID:16396910
- Cdx4 (caudal type homeobox 4): acts upstream of or within, IGI with Cdx2 (results in development of allantois) PMID:16396910; IGI with Cdx2 (results in development of chorion) PMID:16396910
- Cited1 (Cbp/p300-interacting transactivator with Glu/Asp-rich carboxy-terminal domain 1): involved in, IMP PMID:14673158
- Cox6b2 (cytochrome c oxidase subunit 6B2): acts upstream of or within, IMP PMID:36250984
- Cul7 (cullin 7): involved in, ISS; IEA; ISO
- Dlx3 (distal-less homeobox 3): acts upstream of or within, IMP (results in development of extraembryonic component) PMID:9874789; IMP (results in development of extraembryonic vascular system) PMID:9874789
- Dnmt3l (DNA methyltransferase 3-like): acts upstream of or within, IMP PMID:16920095
- E2f7 (E2F transcription factor 7): involved in, IMP PMID:22516201
- E2f8 (E2F transcription factor 8): involved in, IMP PMID:22516201
- Etnk2 (ethanolamine kinase 2): acts upstream of or within, IMP (results in development of placenta) PMID:16861741
- Etv2 (ets variant 2): acts upstream of or within, IMP PMID:18462699
- Fbn2 (fibrillin 2): involved in, ISO
- Gjb3 (gap junction protein, beta 3): acts upstream of or within, IMP (results in development of extraembryonic component) PMID:15895417; IMP (results in development of placenta) PMID:15895417
- Gse1 (genetic suppressor element 1, coiled-coil protein): acts upstream of or within, IMP PMID:37019373
- Hnf1a (HNF1 homeobox A): acts upstream of or within, IGI with Lef1 PMID:10090727
- Hsd17b2 (hydroxysteroid (17-beta) dehydrogenase 2): acts upstream of or within, IMP PMID:18048640
- Hsp90ab1 (heat shock protein 90 alpha (cytosolic), class B member 1): acts upstream of or within, IMP (results in development of extraembryonic component) PMID:10654595
- Htra1 (HtrA serine peptidase 1): acts upstream of or within, IMP PMID:25446274
- Il11ra1 (interleukin 11 receptor subunit alpha 1): acts upstream of or within, IMP (results in development of uterus) PMID:9679067
- Lep (leptin): involved in, IEA; ISO
- Lhx3 (LIM homeobox protein 3): acts upstream of or within, IGI with Lhx4 PMID:18425848 | involved in, IEA
- Lhx4 (LIM homeobox protein 4): acts upstream of or within, IGI with Lhx3 PMID:18425848 | involved in, IEA
- Llgl2 (LLGL2 scribble cell polarity complex component): acts upstream of or within, IMP PMID:21606200
- Map3k4 (mitogen-activated protein kinase kinase kinase 4): acts upstream of or within, IMP PMID:19289495
- Mapk14 (mitogen-activated protein kinase 14): acts upstream of or within, IMP PMID:21768366
- Met (met proto-oncogene, receptor tyrosine kinase): acts upstream of or within, IMP PMID:7651534
- Mme (membrane metallo endopeptidase): involved in, IEA
- Ndp (Norrie disease (pseudoglioma) (human)): acts upstream of or within, IMP (results in development of ectoplacental cone) PMID:16035034; IMP (results in development of placenta) PMID:16035034
- Nodal (nodal growth differentiation factor): involved in, IEA; ISO
- Notch2 (notch 2): acts upstream of or within, IMP PMID:17359302
- Pbrm1 (polybromo 1): acts upstream of or within, IMP (results in development of extraembryonic component) PMID:15601824
- Peg10 (paternally expressed 10): acts upstream of or within, IMP (results in development of placenta) PMID:16341224 | involved in, IBA
- Pgf (placental growth factor): acts upstream of or within, IMP PMID:30179860
- Phlda2 (pleckstrin homology like domain, family A, member 2): acts upstream of or within, IDA (results in development of placenta) PMID:19884348 | involved in, IBA
- Plac1 (placental specific protein 1): involved in, IEP PMID:10995572; IEA
- Ppard (peroxisome proliferator activator receptor delta): acts upstream of or within, IMP (results in development of extraembryonic component) PMID:11756685; IMP (results in development of placenta) PMID:11756685
- Pparg (peroxisome proliferator activated receptor gamma): acts upstream of or within, IMP (results in development of extraembryonic component) PMID:17463056; IMP (results in development of placenta) PMID:17463056 | involved in, IMP PMID:10549290; IMP PMID:10549291
- Prl7d1 (prolactin family 7, subfamily d, member 1): acts upstream of or within, IMP PMID:31012985
- Rps6 (ribosomal protein S6): acts upstream of or within, IMP PMID:17000767
- Rtcb (RNA 2',3'-cyclic phosphate and 5'-OH ligase): acts upstream of or within, IMP (results in development of embryo) PMID:20510672
- Rtl1 (retrotransposon Gaglike 1): involved in, IDA PMID:32878913; IMP PMID:32878913; IBA
- Rxra (retinoid X receptor alpha): acts upstream of or within, IMP PMID:9356169
- Serpine1 (serine (or cysteine) peptidase inhibitor, clade E, member 1): acts upstream of or within, IMP PMID:21119013
- Tex19.1 (testis expressed gene 19.1): acts upstream of or within, IMP PMID:23364048 | involved in, IBA
- Tex19.2 (testis expressed gene 19.2): involved in, IBA
- Ttpa (tocopherol (alpha) transfer protein): acts upstream of or within, IMP PMID:11076932
- Vwf (Von Willebrand factor): acts upstream of or within, IMP PMID:7854452

Further genes annotated to more specific terms (139):
- Synb (syncytin b)
- Bmp7 (bone morphogenetic protein 7)
- Spint1 (serine protease inhibitor, Kunitz type 1)
- Stc1 (stanniocalcin 1)
- Rbm15 (RNA binding motif protein 15)
- Dazap1 (DAZ associated protein 1)
- Prdx3 (peroxiredoxin 3)
- Ccn1 (cellular communication network factor 1)
- Bsg (basigin)
- Trim28 (tripartite motif-containing 28)
- Zfp568 (zinc finger protein 568)
- Ovol2 (ovo like zinc finger 2)
- Dedd (death effector domain-containing)
- Hes1 (hes family bHLH transcription factor 1)
- Krt19 (keratin 19)
- Dcaf13 (DDB1 and CUL4 associated factor 13)
- Ash1l (ASH1 like histone lysine methyltransferase)
- Socs3 (suppressor of cytokine signaling 3)
- Ndrg3 (N-myc downstream regulated gene 3)
- Ncoa6 (nuclear receptor coactivator 6)
- Ghsr (growth hormone secretagogue receptor)
- Pcdha9 (protocadherin alpha 9)
- Erf (Ets2 repressor factor)
- Vdr (vitamin D (1,25-dihydroxyvitamin D3) receptor)
- Wdr83 (WD repeat domain containing 83)
- Ncoa3 (nuclear receptor coactivator 3)
- Lif (leukemia inhibitory factor)
- Apela (apelin receptor early endogenous ligand)
- Grhl2 (grainyhead like transcription factor 2)
- Nsdhl (NAD(P) dependent steroid dehydrogenase-like)
- Senp2 (SUMO/sentrin specific peptidase 2)
- Ptgis (prostaglandin I2 (prostacyclin) synthase)
- Esx1 (extraembryonic, spermatogenesis, homeobox 1)
- Tcf23 (transcription factor 23)
- Esrrb (estrogen related receptor, beta)
- Rspo3 (R-spondin 3)
- Cdh1 (cadherin 1)
- Pkd2 (polycystin 2, transient receptor potential cation channel)
- Bmp5 (bone morphogenetic protein 5)
- Hsf1 (heat shock factor 1)
- Ptgs2 (prostaglandin-endoperoxide synthase 2)
- Wnt7b (WNT family member 7B)
- Snai1 (snail family zinc finger 1)
- Fzd5 (frizzled class receptor 5)
- Plg (plasminogen)
- Pdgfb (platelet derived growth factor subunit B)
- Vash1 (vasohibin 1)
- Arnt (aryl hydrocarbon receptor nuclear translocator)
- Prnp (prion protein)
- Krt8 (keratin 8)
- Itga4 (integrin alpha 4)
- Syde1 (synapse defective 1, Rho GTPase, homolog 1 (C. elegans))
- Ggnbp2 (gametogenetin binding protein 2)
- Cts8 (cathepsin 8)
- Sox15 (SRY (sex determining region Y)-box 15)
- Gab1 (growth factor receptor bound protein 2-associated protein 1)
- Tfeb (transcription factor EB)
- Dnajb6 (DnaJ heat shock protein family (Hsp40) member B6)
- Gjb5 (gap junction protein, beta 5)
- Hey2 (hairy/enhancer-of-split related with YRPW motif 2)
- Eomes (eomesodermin)
- Stk3 (serine/threonine kinase 3)
- Slc8a1 (solute carrier family 8 (sodium/calcium exchanger), member 1)
- Syna (syncytin a)
- Stox2 (storkhead box 2)
- Rxrb (retinoid X receptor beta)
- Plcd3 (phospholipase C, delta 3)
- Hey1 (hairy/enhancer-of-split related with YRPW motif 1)
- Kiss1 (KiSS-1 metastasis-suppressor)
- Ptn (pleiotrophin)
- Map2k1 (mitogen-activated protein kinase kinase 1)
- Fosl1 (fos-like antigen 1)
- Spint2 (serine protease inhibitor, Kunitz type 2)
- Cebpb (CCAAT/enhancer binding protein beta)
- Pla2g4a (phospholipase A2, group IVA (cytosolic, calcium-dependent))
- Hif1a (hypoxia inducible factor 1, alpha subunit)
- Taf10 (TATA-box binding protein associated factor 10)
- Crxos (cone-rod homeobox, opposite strand)
- Ctsl (cathepsin L)
- Sap130 (Sin3A associated protein 130)
- Fbxw8 (F-box and WD-40 domain protein 8)
- Zfat (zinc finger and AT hook domain containing)
- Gata2 (GATA binding protein 2)
- Egfr (epidermal growth factor receptor)
- Sp3 (trans-acting transcription factor 3)
- Plcd1 (phospholipase C, delta 1)
- Pkd1 (polycystin 1, transient receptor potential channel interacting)
- Bptf (bromodomain PHD finger transcription factor)
- Grb2 (growth factor receptor bound protein 2)
- Junb (jun B proto-oncogene, AP-1 transcription factor subunit)
- Nr2f2 (nuclear receptor subfamily 2, group F, member 2)
- Med1 (mediator complex subunit 1)
- Parp2 (poly (ADP-ribose) polymerase family, member 2)
- Ncoa1 (nuclear receptor coactivator 1)
- Wnt2 (WNT family member 2)
- Zfp36l1 (zinc finger protein 36, C3H type-like 1)
- Parp1 (poly (ADP-ribose) polymerase family, member 1)
- Adm (adrenomedullin)
- Fgfr2 (fibroblast growth factor receptor 2)
- Cts7 (cathepsin 7)
- Stc2 (stanniocalcin 2)
- Igf2 (insulin-like growth factor 2)
- Vash2 (vasohibin 2)
- Hand1 (heart and neural crest derivatives expressed 1)
- Arid1a (AT-rich interaction domain 1A)
- Akt1 (Akt serine/threonine kinase 1)
- Mdfi (MyoD family inhibitor)
- Setd2 (SET domain containing 2)
- Mir127 (microRNA 127)
- Itgav (integrin alpha V)
- Foxd3 (forkhead box D3)
- Ldoc1 (regulator of NFKB signaling)
- Nfe2 (nuclear factor, erythroid derived 2)
- Hs6st1 (heparan sulfate 6-O-sulfotransferase 1)
- Gcm1 (glial cells missing homolog 1)
- Cited2 (Cbp/p300-interacting transactivator, with Glu/Asp-rich carboxy-terminal domain, 2)
- Vcam1 (vascular cell adhesion molecule 1)
- Egln1 (egl-9 family hypoxia-inducible factor 1)
- Ghrl (ghrelin)
- Mapk3 (mitogen-activated protein kinase 3)
- Epor (erythropoietin receptor)
- Plk4 (polo like kinase 4)
- Stk4 (serine/threonine kinase 4)
- Pcdh12 (protocadherin 12)
- Il10 (interleukin 10)
- Csf2 (colony stimulating factor 2 (granulocyte-macrophage))
- Tmed2 (transmembrane p24 trafficking protein 2)
- Lef1 (lymphoid enhancer binding factor 1)
- St14 (suppression of tumorigenicity 14 (colon carcinoma))
- Hectd1 (HECT domain E3 ubiquitin protein ligase 1)
- Rbpj (recombination signal binding protein for immunoglobulin kappa J region)
- Epas1 (endothelial PAS domain protein 1)
- Prdm1 (PR domain containing 1, with ZNF domain)
- Sp1 (trans-acting transcription factor 1)
- Ctsb (cathepsin B)
- Tppp3 (tubulin polymerization-promoting protein family member 3)
- Bmpr2 (bone morphogenetic protein receptor type 2)
- Cebpa (CCAAT/enhancer binding protein alpha)
- Mapk1 (mitogen-activated protein kinase 1)

Identifier: GO:0001890
Synonyms: placental development; placentation
Parent terms: is a animal organ development
Child terms with annotated genes: embryonic placenta development (117); maternal placenta development (44); placenta blood vessel development (40)
